rno04540 Gap junction
Rattus norvegicus, miEAA, miRWalk Pathways mature

microRNAs (2):
rno-miR-1-3p rno-miR-290
